Organism: Candida albicans SC5314
Source: Gene Ontology annotations
Aspect: biological process
Evidence codes: IBA biological aspect of ancestor; IEA electronic annotation

Genes annotated directly (2):
- CDC42 (Rho family GTPase): acts upstream of or within, IEA
- SFH5 (Sfh5p): involved in, IBA

Further genes annotated to more specific terms (2):
CBK1, YPT31

GO term: regulation of exocytosis
Any process that modulates the frequency, rate or extent of exocytosis.
Identifier: GO:0017157
Parent terms: is a regulation of vesicle-mediated transport; is a regulation of secretion by cell
Regulates: regulates exocytosis
Child terms with annotated genes: positive regulation of exocytosis (2)
